# Lung Female 30-39

Organism: Homo sapiens
Source: Enrichr library GTEx Tissues V8 2023
Set type: genes expressed above or below average in a tissue or tissue sample
Resource: https://gtexportal.org/home/

Up-regulated or higher (100):
- ABCA3 (ATP binding cassette subfamily A member 3)
- ACOXL (acyl-CoA oxidase like)
- ACP5 (acid phosphatase 5, tartrate resistant)
- ACVRL1 (activin A receptor like type 1)
- ADGRF5 (adhesion G protein-coupled receptor F5)
- ADGRL2 (adhesion G protein-coupled receptor L2)
- AGER (advanced glycosylation end-product specific receptor)
- AGTR2 (angiotensin II receptor type 2)
- ALDH3B1 (aldehyde dehydrogenase 3 family member B1)
- ANKUB1 (ankyrin repeat and ubiquitin domain containing 1)
- ANOS1 (anosmin 1)
- ATP11A (ATPase phospholipid transporting 11A)
- BPIFB1 (BPI fold containing family B member 1)
- C10orf95 (chromosome 10 open reading frame 95)
- C22orf15 (chromosome 22 open reading frame 15)
- CACNA2D2 (calcium voltage-gated channel auxiliary subunit alpha2delta 2)
- CASS4 (Cas scaffold protein family member 4)
- CCDC17 (coiled-coil domain containing 17)
- CDHR4 (cadherin related family member 4)
- CEACAM6 (CEA cell adhesion molecule 6)
- CSF2 (colony stimulating factor 2)
- CTSH (cathepsin H)
- CYP2F1 (cytochrome P450 family 2 subfamily F member 1)
- DCDC2B (doublecortin domain containing 2B)
- DNAH5 (dynein axonemal heavy chain 5)
- DRAM1 (DNA damage regulated autophagy modulator 1)
- ECT2L (epithelial cell transforming 2 like)
- EMP2 (epithelial membrane protein 2)
- EPAS1 (endothelial PAS domain protein 1)
- FCN3 (ficolin 3)
- FLRT3 (fibronectin leucine rich transmembrane protein 3)
- FOLR1 (folate receptor alpha)
- GBP4 (guanylate binding protein 4)
- GGTLC1 (gamma-glutamyltransferase light chain 1)
- GIMAP8 (GTPase, IMAP family member 8)
- GPRC5A (G protein-coupled receptor class C group 5 member A)
- GRIN3B (glutamate ionotropic receptor NMDA type subunit 3B)
- HHIP (hedgehog interacting protein)
- ICAM1 (intercellular adhesion molecule 1)
- IDO1 (indoleamine 2,3-dioxygenase 1)
- IL18BP (interleukin 18 binding protein)
- ITGB6 (integrin subunit beta 6)
- LAMP3 (lysosome associated membrane protein 3)
- LDLRAD1 (low density lipoprotein receptor class A domain containing 1)
- LPCAT1 (lysophosphatidylcholine acyltransferase 1)
- LRRK2 (leucine rich repeat kinase 2)
- MBIP (MAP3K12 binding inhibitory protein 1)
- MPL (MPL proto-oncogene, thrombopoietin receptor)
- MRC1 (mannose receptor C-type 1)
- MS4A15 (membrane spanning 4-domains A15)
- MSR1 (macrophage scavenger receptor 1)
- MTRR (5-methyltetrahydrofolate-homocysteine methyltransferase reductase)
- MUC1 (mucin 1, cell surface associated)
- NAPSA (napsin A aspartic peptidase)
- NDNF (neuron derived neurotrophic factor)
- NPC2 (NPC intracellular cholesterol transporter 2)
- PARD6B (par-6 family cell polarity regulator beta)
- PHEX (phosphate regulating endopeptidase X-linked)
- PTPRB (protein tyrosine phosphatase receptor type B)
- RAB11FIP1 (RAB11 family interacting protein 1)
- RBMS2 (RNA binding motif single stranded interacting protein 2)
- RHOBTB2 (Rho related BTB domain containing 2)
- RNF145 (ring finger protein 145)
- ROS1 (ROS proto-oncogene 1, receptor tyrosine kinase)
- RP1 (RP1 axonemal microtubule associated)
- RS1 (retinoschisin 1)
- RSPH4A (radial spoke head component 4A)
- SCGB1A1 (secretoglobin family 1A member 1)
- SCGB3A1 (secretoglobin family 3A member 1)
- SCGB3A2 (secretoglobin family 3A member 2)
- SEC14L3 (SEC14 like lipid binding 3)
- SFTA2 (surfactant associated 2)
- SFTPA1 (surfactant protein A1)
- SFTPA2 (surfactant protein A2)
- SFTPB (surfactant protein B)
- SFTPC (surfactant protein C)
- SFTPD (surfactant protein D)
- SGMS2 (sphingomyelin synthase 2)
- SLC34A2 (solute carrier family 34 member 2)
- SLC39A8 (solute carrier family 39 member 8)
- SLC6A14 (solute carrier family 6 member 14)
- SLC6A4 (solute carrier family 6 member 4)
- SLCO2A1 (solute carrier organic anion transporter family member 2A1)
- SLCO4C1 (solute carrier organic anion transporter family member 4C1)
- SMAD6 (SMAD family member 6)
- SNTN (sentan, cilia apical structure protein)
- SNX30 (sorting nexin family member 30)
- SUSD2 (sushi domain containing 2)
- TBX4 (T-box transcription factor 4)
- TFEC (transcription factor EC)
- TFPI (tissue factor pathway inhibitor)
- TMEM100 (transmembrane protein 100)
- TMEM125 (transmembrane protein 125)
- TMEM212 (transmembrane protein 212)
- TSPAN19 (tetraspanin 19)
- UNC13B (unc-13 homolog B)
- VEPH1 (ventricular zone expressed PH domain containing 1)
- VIPR1 (vasoactive intestinal peptide receptor 1)
- WDR38 (WD repeat domain 38)
- XAGE2 (X antigen family member 2)
